# fenoldopam

Organism: Homo sapiens
Source: DSigDB
Evidence: approved drug, ChEMBL activity

Targets (4):
- CBX1 (chromobox 1): Potency 6.7 nM
- RECQL (RecQ like helicase): Potency 31622.8 nM
- DRD1 (dopamine receptor D1): Potency 50.1 nM; Potency 8.2 nM
- EHMT2 (euchromatic histone lysine methyltransferase 2): Potency 5323.3 nM
